# CDC42BPA human kinase ARCHS4 coexpression

Organism: Homo sapiens
Source: Enrichr library ARCHS4 Kinases Coexp
Set type: genes whose expression correlates most with the named gene across public RNA-seq samples
Resource: http://amp.pharm.mssm.edu/archs4

Genes (299):
MGA, ANKRD20A19P, UBA6, TRIM59, RIN2, TMEM33, NAV3, TM4SF4, RP11-713H12.2, CBR4, SGCB, ARID5B, ODR4, CTC-287O8.1, GXYLT2, SEC63, ARID1B, RICTOR, SLC30A4, NKX2-2, MTMR7, KIAA1549L, PTPRN, ABCA10, CPNE8,
ARHGAP1, CACUL1, GOLGA4, FAM171B, CEP126, DLC1, RAPH1, SAR1A, EDN3, MAGI2, FMN2, FGF12, RGS4, PLCB4, C6orf62, ZNF451, DNAJC16, ZBTB20, DDAH1, KCNA5, TNRC6B, CYSTM1, ERO1B, KIAA0232, ZNF483,
KCNMA1, ARHGEF12, TTC3, EPS8, MMRN2, NBEA, RP11-490K7.4, GOLGA3, TSPYL1, TENT5A, NAA20, DIP2C-AS1, RP11-54I5.1, CAPZA1, CPE, HCFC2, INSR, GAD2, GOLGB1, LNPK, EEF1AKMT3, RGPD6, KANSL1L, RP11-203I2.2, TJP1,
SYNC, KCNK16, TSC22D2, POGZ, SCG2, SRPRB, NAPG, SAMD8, EHBP1, NEK1, CHGB, ARFGEF3, SCGN, BACE1, BMPR2, NT5DC3, RAB21, SUCLA2, BICC1, FAM114A1, PPP6R3, ELAPOR1, ZBTB41, RGPD5, OTUD3,
ZDHHC2, SLC39A9, SNTB2, PAM, STRN3, PAK3, PALS2, EIF4E, ETNK1, PPFIBP1, ELL2, DSTN, TTR, EIF4G3, MAPK1IP1L, ABCC8, PAPSS2, RNF217, ZNF518B, UBE4A, PPP1CB, GCG, GPR22, RP11-568K15.1, CNTN1,
ZDBF2, RAP2B, TOM1L1, ING3, SEC31A, CAMK2D, AXL, ZFX, FER, UGGT2, LONP2, MIA2, TAOK1, CPLANE1, RP11-15E18.5, WSB2, TBL1XR1, RAB3B, SMAD2, ATRX, SLC2A13, RLIMP1, LCLAT1, N4BP2L2, MORF4L1,
SLC30A7, CPEB4, TULP4, CACNB2, STXBP5L, SLC48A1, RAB33B, TP53BP1, PTEN, TRIP11, DYNLT3, ELOVL6, ANKRD40, GLS, USP31, MORF4L2, NCKAP1, RTN4, SRGAP2C, FGF7, GPRASP3, MRLN, RFX6, PCLO, CADPS,
PDZD8, TANC2, VPS13A, LUM, GOLIM4, LDB2, STXBP5, AKT3, SIM1, LSM12, RP11-123C21.2, ISL1, CARMIL1, UNC80, LRP6, DAAM1, GRIA3, RBMS3, TTLL7, RALGAPA1, TXLNA, DST, TFPI, OPN1SW, PAX6,
MIER1, CALU, CAMSAP2, LRP11, LYSMD1, PCSK2, FAM76A, CNTN4, KPNA6, PRELID3B, TMEM209, RP11-460G11.2, REEP3, THAP5, SAMD12, RRAGD, PHACTR2, FKBP9, ZDHHC21, SEC22B, DZIP1, ASXL3, SLC35G2, MYEF2, TOR1AIP2,
TSPAN7, ULBP1, SYNGR4, REV3L, CLOCK, ENPP2, ZNF37A, HYDIN2, AC092881.1, TMED4, SLC30A8, SAR1B, ABCA5, UBR3, AIG1, ANKRD20A8P, MCOLN3, RP11-385J1.3, PTGFRN, SSR4, LIN7C, HEPACAM2, CACNA1C, SRSF6, PTPRG,
PGM3, SCG3, SSX2IP, EVI5, C1orf198, ERO1A, ROCK2, SSR1, TIMP3, LIMCH1, DPRXP3, THRAP3, MOB1B, RUNX1T1, STARD13, AKAIN1, PURA, MARCKS, IBTK, CTTN, EYA3, TMEM263, ST8SIA3, FAP, GLG1,
PER2, PLCXD3, AQR, TVP23B, AEBP2, EDIL3, PTK2, DPYSL2, CDH13, NHSL1, CALM2, DNAJC3, USP22, KCNC4, NUDT3, MMP16, INO80D, FNIP1, XX-CR54.1, SCG5, RDX, TLK1, TBC1D24, RP11-141C7.2
